PFOCR Pathways 2023
Organism: Homo sapiens
Source: Enrichr
Each entry lists genes read from a pathway figure of a published paper.

FOXP1, EDNRA, MAPK10, TIA1, FN1, SKIL (PMC2536824 F4)
DAP, CGN, GGN, TYR, UCN (PMC2538516 F1)
IL4, IL4R, STAT1, IFNGR2, IL13, STAT4, STAT6, GATA3 (PMC2543934 F5)
IL6, STAT3, EGFR, JAK1, JAK2 (PMC2547491 F1)
LEF1, HGF, TCF3, FGF4, NUMB (PMC5813732 F7)
ATG3, EGR1, HDAC2, E2F4, ATG7 (PMC2552992 F9)
NRAS, PDGFRB, HGF, MET, IGF1R (PMC4250230 F4)
DIABLO, APAF1, XIAP, FADD, TNF (PMC2553712 F1)
CPO, ALAD, POR, UROD, UROS (PMC2567511 F1)
GALT, GAL, NAGK, GALE, ABO (PMC2570299 F3)
PC, PCX, BAD, PDK1, MTOR, EGFR (PMC2570545 F2)
SRC, BAD, HGF, HBEGF, CBL (PMC2570554 F4)
TLR2, CCR2, IL6, CCL12, IL6R, CCL2, MTOR, TLR4 (PMC5396097 F3)
BAD, XIAP, PTEN, BRAF, PDK1, MTOR (PMC2571037 F1)
APC, SMO, PTEN, SMAD7, NODAL (PMC2572856 F1)
JAG1, PTH, LRP5, PTH1R, DKK1, BMPR1A, BMPR1B (PMC2572865 F1)
TGFB1, LEF1, TGFB3, GSK3B, ILK, CDH1 (PMC2575183 F7)
SLCO1B1, ABCC2, ABCB1, ORM1, SLCO1B3, CYP3A4 (PMC5346035 F1)
GSK3B, IRS1, BAD, PTEN, IGF1, GRB2, MTOR, SOS1 (PMC2575530 F2)
DAO, MKKS, POR, MPI, MOK (PMC2575612 F4)
IRS1, CAV1, IGF1, GRB2, SHE, IGF1R (PMC3096649 F7)
IK, IL6, TRADD, SPHK1, TNF, TRAF2 (PMC4392267 F8)
SRC, PTEN, NOX5, TGFA, IGF1, EGFR, TLR4 (PMC2575825 F9)
GRIP1, EGR1, EGF, PGC, EGFR (PMC3956974 F3)
MYD88, TRAF6, MUC5AC, PAK4, TLR4 (PMC2576563 F7)
NOTCH1, FBXW7, MAX, MAML1, MYC, PTEN, HES1, MTOR (PMC2577004 F1)
CTNNB1, FSHR, PTEN, IGF1, MTOR, IGF1R, FOXO1 (PMC2577137 F1)
MYD88, TRAF6, TLR9, TRAF2, IRF7, TLR7 (PMC2577435 F9)
MYD88, TRAF6, TAB3, IRAK4, TAB2 (PMC2581573 F1)
SRC, SCARA5, CDH1, CRK, GRB2, MMP9, CDC42 (PMC2798676 F10)
TRB, BAX, TRAF2, ATF6, ATF4 (PMC2584013 F25)
APC, TYRP1, CDH2, LRP6, MITF, LRP5 (PMC2584165 F2)
RHEB, CERK, S1PR2, S1PR1, PAM, S1PR3 (PMC6476865 F2)
HLF, EGR1, MPG, TG, OGG1, HIF1A, NEIL1 (PMC2587278 F1)
TLR2, IL1B, MYD88, CD14, TLR4 (PMC2592794 F1)
JUN, EBP, CXCR2, IL6R, IGFBP7, BRAF (PMC2593023 F1)
HEMGN, RELA, GARS1, FAM120C, TNFAIP2, COMMD7, CELSR2 (PMC2593438 F7)
RET, MYCN, GDNF, FOS, GFRA1 (PMC3146023 F3)
ARC, XIAP, FAS, BAX, FADD, BID (PMC2597223 F1)
MLH1, APC, SMAD4, KRAS, MSH2, PMS2 (PMC2597811 F1)
